Organism: Homo sapiens
Source: DSigDB
Evidence: approved drug, PubChem bioassay activity

Targets (5):
- CHRM5 (cholinergic receptor muscarinic 5): Ki 0.097 uM
- CHRM4 (cholinergic receptor muscarinic 4): Ki 0.097 uM
- CHRM1 (cholinergic receptor muscarinic 1): Ki 0.097 uM
- CHRM2 (cholinergic receptor muscarinic 2): Ki 0.097 uM
- CHRM3 (cholinergic receptor muscarinic 3): Ki 0.097 uM

Compound: bethanechol
